MIR200C (Homo sapiens): relations recorded in curated interaction databases

MIR200C interacts with AIMP2 (BioGRID) [PMID 28431233]; AQR (BioGRID) [PMID 28431233]; ATF1 (BioGRID) [PMID 28431233]; ATXN2L (BioGRID) [PMID 28431233]; C1QBP (BioGRID) [PMID 28431233]; CHERP (BioGRID) [PMID 28431233]; CPSF1 (BioGRID) [PMID 28431233]; CRTAP (BioGRID) [PMID 28431233]; DARS1 (BioGRID) [PMID 28431233]; DDX1 (BioGRID) [PMID 28431233]; DDX21 (BioGRID) [PMID 28431233]; DDX23 (BioGRID) [PMID 28431233]; DDX3X (BioGRID) [PMID 28431233]; DHX36 (BioGRID) [PMID 28431233]; DHX37 (BioGRID) [PMID 28431233]; EDC4 (BioGRID) [PMID 28431233]; EIF2AK2 (BioGRID) [PMID 28431233]; ELAC1 (BioGRID) [PMID 28431233]; EPRS1 (BioGRID) [PMID 28431233]; ESRP1 (BioGRID) [PMID 28431233]; FAM98A (BioGRID) [PMID 28431233]; FAM98B (BioGRID) [PMID 28431233]; FUS (BioGRID) [PMID 28431233]; G3BP2 (BioGRID) [PMID 28431233]; GRSF1 (BioGRID) [PMID 28431233].
MIR200C interacts with HNRNPA0 (BioGRID) [PMID 28431233]; HNRNPA1 (BioGRID) [PMID 28431233]; HNRNPA2B1 (BioGRID) [PMID 28431233]; HNRNPA3 (BioGRID) [PMID 28431233]; HNRNPF (BioGRID) [PMID 28431233]; HNRNPH1 (BioGRID) [PMID 28431233]; HNRNPH2 (BioGRID) [PMID 28431233]; HNRNPH3 (BioGRID) [PMID 28431233]; HNRNPK (BioGRID) [PMID 28431233]; HNRNPL (BioGRID) [PMID 28431233]; HNRNPM (BioGRID) [PMID 28431233]; HNRNPR (BioGRID) [PMID 28431233]; IARS1 (BioGRID) [PMID 28431233]; IGF2BP1 (BioGRID) [PMID 28431233]; IGF2BP2 (BioGRID) [PMID 28431233]; IGF2BP3 (BioGRID) [PMID 28431233]; KARS1 (BioGRID) [PMID 28431233]; KNOP1 (BioGRID) [PMID 28431233]; LARP7 (BioGRID) [PMID 28431233]; LIN28A (BioGRID) [PMID 28431233]; LRPPRC (BioGRID) [PMID 28431233]; MARS1 (BioGRID) [PMID 28431233]; MATR3 (BioGRID) [PMID 28431233]; MSI2 (BioGRID) [PMID 28431233]; NOL6 (BioGRID) [PMID 28431233].
MIR200C interacts with NONO (BioGRID) [PMID 28431233]; NUDT16L1 (BioGRID) [PMID 28431233]; NUFIP2 (BioGRID) [PMID 28431233]; PDCD11 (BioGRID) [PMID 28431233]; PTBP1 (BioGRID) [PMID 28431233]; PTBP3 (BioGRID) [PMID 28431233]; PTCD3 (BioGRID) [PMID 28431233]; PUF60 (BioGRID) [PMID 28431233]; PURA (BioGRID) [PMID 28431233]; QARS1 (BioGRID) [PMID 28431233]; RARS1 (BioGRID) [PMID 28431233]; RBFOX2 (BioGRID) [PMID 28431233]; RBM14 (BioGRID) [PMID 28431233]; RBM14-RBM4 (BioGRID) [PMID 28431233]; RBM4 (BioGRID) [PMID 28431233]; RTCB (BioGRID) [PMID 28431233]; SART3 (BioGRID) [PMID 28431233]; SF3A1 (BioGRID) [PMID 28431233]; SF3A3 (BioGRID) [PMID 28431233]; SF3B1 (BioGRID) [PMID 28431233]; SF3B2 (BioGRID) [PMID 28431233]; SF3B3 (BioGRID) [PMID 28431233]; SF3B4 (BioGRID) [PMID 28431233]; SFPQ (BioGRID) [PMID 28431233]; SPOUT1 (BioGRID) [PMID 28431233].
MIR200C interacts with STRBP (BioGRID) [PMID 28431233]; SUGP2 (BioGRID) [PMID 28431233]; SYMPK (BioGRID) [PMID 28431233]; SYNCRIP (BioGRID) [PMID 28431233]; TAF15 (BioGRID) [PMID 28431233]; TRA2A (BioGRID) [PMID 28431233]; TRA2B (BioGRID) [PMID 28431233]; TRIM56 (BioGRID) [PMID 28431233]; U2SURP (BioGRID) [PMID 28431233]; UPF1 (BioGRID) [PMID 28431233]; UTP20 (BioGRID) [PMID 28431233]; YBX1 (BioGRID) [PMID 28431233]; YBX2 (BioGRID) [PMID 28431233]; YBX3 (BioGRID) [PMID 28431233]; ZFR (BioGRID) [PMID 28431233]; ZNF346 (BioGRID) [PMID 28431233].